Disease: Charcot-Marie-Tooth disease X-linked dominant 1
Species: Xenopus laevis
Database: Alliance of Genome Resources disease annotations
Description: A Charcot-Marie-Tooth disease X-linked that has material basis in hemizygous or heterozygous mutation in the GJB1 gene on chromosome Xq13.
Identifier: DOID:0110209
Synonyms: Charcot-Marie-Tooth Disease, X-Linked, 1; CHARCOT-MARIE-TOOTH-LIKE DISEASE; Charcot-Marie-Tooth Neuropathy, X-Linked, 1; Charcot-Marie-Tooth neuropathy X-linked dominant 1; Charcot-Marie-Tooth peroneal muscular atrophy, X-linked; CMT1X
Parent terms: is a Charcot-Marie-Tooth disease type X; is a X-linked dominant disease
Evidence codes: IEA electronic annotation

Associated genes (2):
- gjb1p.S: implicated via orthology, IEA based on GJB1 (Hsa)
- gjb1.L (gap junction protein beta 1 L homeolog): implicated via orthology, IEA based on GJB1 (Hsa)
